carbohydrate transmembrane transporter activity (GO:0015144)
Mus musculus, miEAA, GO Annotations indirect mature

microRNAs (1):
- mmu-miR-1905
